Gene set: Bone U2-OS BTO:0001938 NUC BioRep2 heavy
Species: Homo sapiens
Database: Enrichr library ProteomicsDB 2020
Set type: proteins with high abundance in a cell line or tissue by mass spectrometry
Resource: https://www.proteomicsdb.org/

Genes (292):
ABLIM1, ACTN1, ACTN4, ADAT1, AHDC1, ALDH18A1, ALYREF, API5, ARHGAP39, ATF3, BANF1, BARD1, BAZ2A, BCAS2, BCLAF1, BCOR, BNIP3L, BSG, BUB1, C1D, C1orf174, C5orf24, CALD1, CASZ1, CBFA2T2,
CBX1, CBX3, CCAR1, CDCA5, CEBPB, CENPB, CENPM, CENPQ, CENPU, CETN2, CHCHD1, CHLSN, CHTOP, CKAP4, CMC1, CNN1, COX16, COX20, COX4I1, COX5A, COX5B, COX6A1, COX6C, COX7A2L, CSPP1,
CSRP2, CSTF2, DBN1, DDB2, DDX10, DDX17, DDX21, DDX27, DDX47, DDX5, DDX50, DDX52, DEK, DHRS2, DHX9, EBNA1BP2, EFHD2, EIF4A3, ELAVL1, EPC1, EPN2, ERH, EVI5, EXOSC3, EXOSC6,
FAAP100, FAM162A, FAM32A, FBL, FBXO11, FBXO28, FCER1G, FOSL2, FSAF1, FUBP1, FUBP3, FUS, GHITM, GTF2H5, GTF2IRD1, H1-0, H1-1, H1-10, H1-2, H1-4, H2AC21, H4C9, HDGFL3, HMGA1, HMGA2,
HMGN2, HNRNPA0, HNRNPA1, HNRNPA2B1, HNRNPA3, HNRNPAB, HNRNPC, HNRNPDL, HNRNPF, HNRNPH3, HNRNPK, HNRNPL, HNRNPM, HNRNPR, HP1BP3, ILF2, ILF3, ING4, INO80B, INO80C, ITGB8, JUN, JUND, KDM6A, KHDRBS1,
KHDRBS3, KHSRP, LAMTOR3, LARP6, LATS1, LIMA1, LLPH, LMNA, LMNB1, LMTK2, LYAR, LYST, MACROH2A1, MACROH2A2, MAFF, MAFK, MAGOHB, MANSC1, MATR3, MAX, MDC1, MED31, MPC2, MRPL12, MRPL22,
MRPL27, MRPL49, MRPL55, MRPS7, MYC, NDEL1, NDUFA1, NDUFA13, NDUFA7, NDUFB10, NDUFB4, NFIA, NFIB, NFIC, NFYC, NGDN, NOL12, NOL6, NONO, NOP56, NOP58, NPM1, NUCLEOLIN, NUDT21, NUP54,
NUP62, NXT1, OCIAD1, P3H1, PABPN1, PARP1, PDCD11, PDLIM4, PDLIM7, PELP1, PGAM5, PHB1, PHB2, PHF12, PHF21A, PLEC, PLGRKT, PLRG1, PLXNA2, POLDIP3, POLI, POLR1D, POTEF, PPIB, PRPF19,
PRSS3, PUF60, QPCTL, RALY, RBM14, RBM19, RBM25, RBM3, RBM4B, RBM8A, RBMX, RCC1, REST, RGL2, RNPS1, RPL23A, RPS19BP1, RRP1B, RRP7A, RSL1D1, RUNX1, SAP18, SARNP, SCO1, SENP6,
SF3A1, SF3B1, SF3B2, SFPQ, SFXN1, SFXN3, SIK2, SLC16A1, SLC25A1, SLC25A5, SLIRP, SLTM, SMARCA1, SMARCE1, SNRNP27, SNRNP70, SNRPA, SNRPD1, SNRPD2, SNRPF, SNX14, SPECC1L, SPTBN1, SREBF2, SRSF1,
SRSF10, SRSF2, SRSF7, STARD13, SUMO1, SYNPO, TAF15, TAF4, TARDBP, TBX3, TEX10, TFAM, THRAP3, THY1, TMEM237, TNRC18, TNRC6C, TOMM22, TOP2A, TP53BP1, TPCN1, TPM1, TPM3, TPR, TPRN,
TRERF1, TTC21B, UQCRB, UQCRC1, UQCRC2, UQCRFS1, URB1, USF2, USP40, UTP23, UTP25, WDR18, YME1L1, ZBTB2, ZCCHC10, ZFR, ZNF207
